Organism: Homo sapiens
Source: Enrichr library GO Biological Process 2026
Set type: genes annotated to a Gene Ontology biological process
Resource: http://www.geneontology.org/

Genes (39):
N4BP1 TRAF3 TRIM5 CX3CL1 SAMHD1 TIRAP ERAP1 RBX1 CD300C GATA6 FGR FCGR2B CD55 CD300E TREM2 LRP8 APPL2 CD300H ELMOD2 CD300A CD36 PTPN22 DHX58 FOXP1 APPL1
XIAP RNF135 NFE2L2 CASP8 ZMPSTE24 TKFC SKP1 BIRC3 BIRC2 IRF1 DAPK1 FBXO2 HERC5 CUL1

Gene set: Regulation of Response to Biotic Stimulus (GO:0002831)
